microRNA set: PCBP1-AS1
Species: Homo sapiens
Database: miEAA, NPInter precursor

microRNAs (2):
- hsa-mir-122
- hsa-mir-29c
